ADEsoL
Caenorhabditis elegans, Alliance of Genome Resources curated wild-type expression

Anterior deirid socket, left

Identifier: WBbt:0005602
Parent terms: is a ADE socket cell; part of lateral ganglion left; part of anterior deirid sensillum

Genes expressed here (2):
- ptr-10 (SSD domain-containing protein): (Nematoda Life Stage, in situ reporter) PMID:18508862
- tkr-1 (putative G-protein coupled receptor tkr-1): (Nematoda Life Stage, in situ reporter) PMID:7581455
